Relations of Homo sapiens MVP in curated interaction databases, through Pathway Commons

MVP interacts with ACTB (IntAct/BioGRID) [PMID 26496610]; ADAMTSL4 (BioGRID) [PMID 24722188]; AHCY (IntAct) [PMID 28877994]; ANLN (BioGRID) [PMID 31586073]; ATF2 (BIND) [PMID 15546613]; AURKA (BioGRID) [PMID 32989298]; BAG3 (BioGRID) [PMID 22863883]; BANP (BioGRID) [PMID 24722188]; BMI1 (IntAct) [PMID 34316702]; BRCA1 (BioGRID) [PMID 26831064]; BRD4 (BioGRID) [PMID 35831314]; C1orf94 (BioGRID) [PMID 24722188]; CALCOCO2 (BioGRID) [PMID 24722188]; CAMK2B (BioGRID) [PMID 24722188]; CBL (BioGRID) [PMID 36470425]; CCNT1 (BioGRID) [PMID 27684187]; CD276 (BioGRID) [PMID 30082909]; CDC16 (BioGRID) [PMID 35831314]; CDC27 (BioGRID) [PMID 35831314]; CDC5L (IntAct/BioGRID) [PMID 20467437]; CFTR (IntAct/BioGRID) [PMID 26618866, 29924966]; CGAS (BioGRID) [PMID 30471916]; CHMP4B (BioGRID) [PMID 22939629, 31586073]; CKAP4 (BioGRID) [PMID 21988832]; CLTC (IntAct/BioGRID) [PMID 26496610].
MVP interacts with CMTR1 (BioGRID) [PMID 30320910]; COL1A1 (IntAct) [PMID 26848503]; COL8A2 (BioGRID) [PMID 33961781]; COLQ (BioGRID) [PMID 33961781]; COP1 (IntAct/BioGRID) [PMID 15994960, 25117710, 33961781]; CSNK2A1 (BioGRID) [PMID 35831314]; CTBP1 (IntAct) [PMID 31041561]; CTTN (IntAct) [PMID 28877994]; CYLD (BioGRID) [PMID 27591049]; DDX19B (IntAct/BioGRID) [PMID 26186194, 28514442]; DHX9 (BioGRID) [PMID 22939629]; DISC1 (BioGRID) [PMID 24722188]; DLX2 (BioGRID) [PMID 24722188]; DOK2 (IntAct/BioGRID) [PMID 31980649]; DOT1L (BioGRID) [PMID 35850772]; DTX2 (IntAct/BioGRID) [PMID 32296183]; E2F4 (BIND) [PMID 11799067, 15525513, 15782160]; ECT2 (BioGRID) [PMID 31586073]; EIF2B5 (BioGRID) [PMID 35831314]; EIF3H (BioGRID) [PMID 32269044]; EMC4 (BioGRID) [PMID 27342126]; EPHX2 (BioGRID) [PMID 21988832]; ERCC8 (BioGRID) [PMID 34581821]; ESR1 (BIND/BioGRID/HPRD) [PMID 9628887, 15345050]; EZH2 (BioGRID) [PMID 36517590].
MVP interacts with FANCD2 (BioGRID) [PMID 31180492]; FBP1 (BioGRID) [PMID 32041737]; FBXW7 (BioGRID) [PMID 33658012]; FLOT2 (IntAct/BioGRID) [PMID 30021884]; FMR1 (IntAct/BioGRID) [PMID 21653829]; FNDC3B (IntAct/BioGRID) [PMID 32296183]; FXR1 (IntAct/BioGRID) [PMID 21653829]; FXR2 (IntAct/BioGRID) [PMID 21653829]; GIT2 (BioGRID) [PMID 21988832]; GOLGA2 (BioGRID) [PMID 24722188]; GOPC (IntAct/BioGRID) [PMID 28514442, 33961781]; GOT1 (BioGRID) [PMID 33961781]; GSDME (BioGRID) [PMID 36411454]; GSK3B (BioGRID) [PMID 30711629]; GTSE1 (IntAct/BioGRID) [PMID 26496610]; H2BC12L (IntAct/BioGRID) [PMID 30021884]; H2BC18 (IntAct/BioGRID) [PMID 30021884]; H2BC21 (IntAct/BioGRID) [PMID 30021884]; H2BC5 (IntAct/BioGRID) [PMID 30021884]; H2BC9 (IntAct/BioGRID) [PMID 30021884]; H3-4 (BIND) [PMID 16025112]; H4C1 (BioGRID) [PMID 33961781]; H4C11 (BioGRID) [PMID 33961781]; H4C12 (BioGRID) [PMID 33961781]; H4C13 (BioGRID) [PMID 33961781].
MVP interacts with H4C14 (BioGRID) [PMID 33961781]; H4C15 (BioGRID) [PMID 33961781]; H4C16 (BioGRID) [PMID 33961781]; H4C2 (BioGRID) [PMID 33961781]; H4C3 (BioGRID) [PMID 33961781]; H4C4 (BioGRID) [PMID 33961781]; H4C5 (BioGRID) [PMID 33961781]; H4C6 (BioGRID) [PMID 33961781]; H4C8 (BioGRID) [PMID 33961781]; H4C9 (BioGRID) [PMID 33961781]; HCN1 (BioGRID) [PMID 33961781]; HP (BioGRID) [PMID 21988832]; HSP90AB1 (BioGRID) [PMID 22863883]; HSPA13 (IntAct) [PMID 35914814]; HSPA1A (BioGRID) [PMID 32687490]; HSPA1B (BioGRID) [PMID 32687490]; HSPA7 (BioGRID) [PMID 32687490]; HSPA8 (IntAct/BioGRID) [PMID 28514442]; IGF2BP3 (BioGRID) [PMID 35031058]; IHO1 (BioGRID) [PMID 24722188]; JMJD6 (BioGRID) [PMID 35831314]; JUN (BIND) [PMID 15546613]; KCTD9 (BioGRID) [PMID 24722188]; KIF14 (BioGRID) [PMID 31586073]; KIF23 (BioGRID) [PMID 31586073].
MVP interacts with KPNA2 (BioGRID) [PMID 21988832]; KPNA3 (BioGRID) [PMID 24722188]; LATS1 (BioGRID) [PMID 35941108]; LGALS3BP (IntAct/BioGRID) [PMID 26496610]; LOXL2 (BioGRID) [PMID 31409639]; MAP1LC3A (BioGRID) [PMID 24067654]; MAP7 (BioGRID) [PMID 33961781]; MCM2 (BioGRID) [PMID 25963833]; MDFI (BioGRID) [PMID 24722188]; MEN1 (BioGRID) [PMID 35850772]; MEOX1 (BioGRID) [PMID 24722188]; MEOX2 (BioGRID) [PMID 24722188]; MID2 (BioGRID) [PMID 24722188]; MOSPD2 (IntAct) [PMID 29858488]; MRTFA (BioGRID) [PMID 24722188]; MT-CYB (BioGRID) [PMID 21988832]; MYC (BioGRID) [PMID 29467282]; NAPA (IntAct) [PMID 28877994]; NAPG (IntAct) [PMID 28877994]; NCBP1 (BioGRID) [PMID 22863883]; NF2 (BioGRID) [PMID 26549023]; NKX2-1 (BioGRID) [PMID 28192407]; NNT (BioGRID) [PMID 21988832]; NOTCH2NLA (BioGRID) [PMID 24722188]; NRF1 (IntAct/BioGRID) [PMID 32296183].
MVP interacts with NTAQ1 (IntAct/BioGRID) [PMID 32296183]; NUDCD2 (BioGRID) [PMID 32665550]; PARP4 (IntAct/BioGRID/HPRD) [PMID 10477748, 11855821, 28514442, 33961781]; PHGDH (IntAct) [PMID 28877994]; PIH1D2 (BioGRID) [PMID 24722188]; PLEKHA7 (IntAct) [PMID 28877994]; PLSCR1 (IntAct/BioGRID) [PMID 21988832, 24722188]; POLR2A (BIND) [PMID 15899964]; POT1 (BioGRID) [PMID 21988832]; PPP1CA (IntAct) [PMID 25593058]; PPP2R2B (BioGRID) [PMID 33961781]; PSAP (BioGRID) [PMID 22863883]; PSMD14 (BioGRID) [PMID 30745168]; PSTPIP1 (BioGRID) [PMID 24722188]; PTEN (BioGRID/HPRD) [PMID 12177006]; PTPN1 (IntAct/BioGRID) [PMID 26496610]; PTPN11 (HPRD) [PMID 15133037]; PXN (BIND) [PMID 15163412]; RAB3IP (BioGRID) [PMID 24722188]; RAB5A (IntAct/BioGRID) [PMID 31980649]; RBL2 (BIND) [PMID 15525513]; RBM15 (BioGRID) [PMID 24722188]; RBPMS (BioGRID) [PMID 24722188]; RCOR3 (IntAct/BioGRID) [PMID 28514442, 33961781]; REL (BioGRID) [PMID 24722188].
MVP interacts with RHOXF2 (BioGRID) [PMID 24722188]; RIMBP3 (BioGRID) [PMID 24722188]; RNF111 (BioGRID) [PMID 24722188]; RPN1 (IntAct) [PMID 28877994]; RPRD1B (IntAct) [PMID 28877994]; RPSA (IntAct) [PMID 28877994]; RRBP1 (IntAct) [PMID 28877994]; RSPRY1 (IntAct) [PMID 28877994]; SAFB (IntAct) [PMID 28877994]; SAXO1 (BioGRID) [PMID 24722188]; SDC4 (IntAct) [PMID 28877994]; SEC13 (IntAct) [PMID 28877994]; SEC23A (IntAct) [PMID 28877994]; SEC23B (IntAct) [PMID 28877994]; SEC24C (IntAct) [PMID 28877994]; SEH1L (IntAct) [PMID 28877994]; SEMA7A (IntAct) [PMID 28877994]; SEPHS1 (IntAct) [PMID 28877994]; SEPTIN2 (IntAct) [PMID 28877994]; SEPTIN7 (IntAct) [PMID 28877994]; SERPINH1 (IntAct) [PMID 28877994]; SERTAD1 (BioGRID) [PMID 24722188]; SET (IntAct) [PMID 28877994]; SETD1A (IntAct) [PMID 28877994]; SF1 (IntAct) [PMID 28877994].
MVP interacts with SFPQ (IntAct) [PMID 28877994]; SGF29 (IntAct) [PMID 28877994]; SGTA (IntAct) [PMID 28877994]; SH3GL1 (IntAct) [PMID 28877994]; SH3KBP1 (IntAct) [PMID 28877994]; SHKBP1 (IntAct) [PMID 28877994]; SIPA1L3 (IntAct) [PMID 28877994]; SIRT7 (BioGRID) [PMID 22586326]; SKI (BioGRID) [PMID 25670202]; SKIL (BioGRID) [PMID 24722188]; SLBP (IntAct) [PMID 28877994]; SLC2A4 (BioGRID/HPRD) [PMID 16396496]; SMN1 (IntAct) [PMID 28877994]; SMN2 (IntAct) [PMID 28877994]; SMTN (IntAct) [PMID 28877994]; SNRNP70 (IntAct) [PMID 28877994]; SNW1 (IntAct/BioGRID) [PMID 20467437, 28877994]; SNX9 (IntAct) [PMID 28877994]; SORBS1 (IntAct) [PMID 28877994]; SORBS2 (IntAct) [PMID 28877994]; SP1 (BIND) [PMID 3040262]; SPINT1 (IntAct) [PMID 28877994]; SPTAN1 (IntAct) [PMID 28877994]; SPTBN1 (IntAct) [PMID 28877994]; SQSTM1 (IntAct) [PMID 28877994].
MVP interacts with SRC (IntAct) [PMID 28877994]; SRRM2 (IntAct) [PMID 28877994]; SRRT (IntAct) [PMID 28877994]; SSR1 (IntAct) [PMID 28877994]; STAT5B (IntAct/BioGRID) [PMID 26496610]; STN1 (BioGRID) [PMID 24722188]; STOML2 (IntAct) [PMID 28877994]; STON2 (IntAct) [PMID 28877994]; STX17 (BioGRID) [PMID 33961781]; TAF1 (BIND) [PMID 15899964, 15988478]; TCF4 (BioGRID) [PMID 24722188]; TENT5C (BioGRID) [PMID 24722188]; TEP1 (BioGRID) [PMID 10551828]; TFAP2A (BIND) [PMID 3040262]; TFCP2 (BioGRID) [PMID 24722188]; TGM2 (IntAct/BioGRID) [PMID 26496610]; TLE2 (BioGRID) [PMID 37689310]; TLE5 (BioGRID) [PMID 24722188]; TNF (BioGRID) [PMID 27545878]; TNIK (BioGRID) [PMID 32640226]; TOLLIP (IntAct/BioGRID) [PMID 32296183]; TP53 (BioGRID) [PMID 24722188]; TRAF2 (BioGRID) [PMID 24722188]; TRAF6 (BioGRID) [PMID 30996248]; TRIM27 (BioGRID) [PMID 24722188].
MVP interacts with TRIM37 (BioGRID) [PMID 33194618]; TRIM42 (BioGRID) [PMID 24722188]; TRIM67 (BioGRID) [PMID 36215168]; TRIP13 (BioGRID) [PMID 24722188]; TRIP6 (BioGRID) [PMID 24722188]; TSPOAP1 (BioGRID) [PMID 24722188]; U2AF2 (BioGRID) [PMID 26641092]; UBC (BioGRID) [PMID 28190767]; UBTD2 (IntAct/BioGRID) [PMID 32296183]; UTP25 (BioGRID) [PMID 35831314]; VAC14 (BioGRID) [PMID 24722188]; VAT1 (BioGRID) [PMID 22863883]; WWP2 (BioGRID) [PMID 31048545]; XIAP (BioGRID) [PMID 30778852]; YBX1 (BIND) [PMID 15750632]; YWHAZ (IntAct) [PMID 15161933]; ZBTB18 (IntAct) [PMID 35800763]; ZBTB32 (BioGRID) [PMID 24722188]; ZEB1 (BIND) [PMID 15674322]; ZMIZ2 (BioGRID) [PMID 24722188].